# PMC7772531-mmc1.xlsx-DOWN LGG - UP GBM-Unnamed 9

Organism: Homo sapiens
Source: Enrichr library Rummagene signatures
Set type: gene sets mined from supplementary tables of open-access papers
Resource: https://rummagene.com/

Labelled up (10):
THBS4, THBS3, HGF, PECAM1, LRP1, VCAM1, IL1B, CCL2, IL6, GYPC

Study: PMC7772531
